Set: translation regulator activity, nucleic acid binding
Species: Homo sapiens
Database: Harmonizome dataset GO Molecular Function Annotations
Description: Any selective and non-covalent interaction with a nucleic acid involved in the initiation, activation, perpetuation, repression or termination of polypeptide synthesis at the ribosome. (Gene Ontology, GO_0090079)
Link: http://amigo.geneontology.org/amigo/term/GO:0090079
Set type: molecular function
Association: gene-molecular function associations from curated gene annotations
Measurement: association by literature curation

Genes (16):
BOLL CELF1 CELF4 CPEB1 CPEB2 CPEB3 DAZ1 DAZL LARP1 PABPC1 PAIP1 PAIP2B PURA RARA RPS27L ZNF540
